Organism: Xenopus laevis
Source: Alliance of Genome Resources disease annotations
Evidence codes: IEA electronic annotation

Associated genes (2):
- ryr1.L (ryanodine receptor 1 (skeletal) L homeolog): implicated via orthology, IEA based on RYR1 (Hsa)
- ryr1.S (ryanodine receptor 1 (skeletal) S homeolog): implicated via orthology, IEA based on RYR1 (Hsa)

Disease: congenital myopathy 1A
A congenital myopathy that is characterized by muscle weakness primarily affecting the proximal muscles of the lower limbs beginning in infancy or early childhood, although later onset of symptoms has been reported and that has material basis in heterozygous mutation in the ryanodine receptor-1 gene (RYR1) on chromosome 19q13. Heterozygous mutation in the RYR1 gene also causes susceptibility to malignant hyperthermia-1 (MHS1), patients with CMYP1A are at risk for MHS. Biallelic mutations in the RYR1 gene cause autosomal recessive CMYP1B, which shows overlapping features, but is typically more severe.
Identifier: DOID:3529
Synonyms: autosomal dominant congenital myopathy 1A; CCD; CCO; central core disease; central core disease of muscle; central core diseases
Parent terms: is a autosomal dominant disease; is a autosomal recessive disease; is a congenital myopathy
